# Elevated expression in Kupffer cells (cell type)

Organism: Homo sapiens
Source: Human Protein Atlas

Genes (599):
- A3GALT2: (cell type enhanced, 12.3 nCPM)
- ABCA1: (cell type enhanced, 1038.2 nCPM)
- ABCG1: (cell type enhanced, 265.5 nCPM)
- ABI3: (cell type enhanced, 124.0 nCPM)
- ABRACL: (cell type enhanced, 439.7 nCPM)
- AC004556.3: (cell type enhanced, 28.7 nCPM)
- ACP2: (cell type enhanced, 139.4 nCPM)
- ACP5: (cell type enhanced, 109.7 nCPM)
- ACVRL1 (activin A receptor like type 1): (cell type enhanced, 83.0 nCPM)
- ADA2: (cell type enhanced, 338.2 nCPM)
- ADAMTS2: (cell type enhanced, 236.8 nCPM)
- ADAP2: (cell type enhanced, 470.4 nCPM)
- ADCY7: (cell type enhanced, 83.0 nCPM)
- ADGRE1: (cell type enhanced, 48.2 nCPM)
- ADGRE5: (cell type enhanced, 552.4 nCPM)
- ADGRG6: (cell type enhanced, 110.7 nCPM)
- ADPGK: (cell type enhanced, 166.0 nCPM)
- ADPRH: (cell type enhanced, 18.4 nCPM)
- AIF1: (group enriched, 2212.8 nCPM)
- ALDH2: (cell type enhanced, 442.8 nCPM)
- ALDH3B1: (cell type enhanced, 60.5 nCPM)
- ALOX15B: (cell type enhanced, 30.7 nCPM)
- AMDHD2: (cell type enhanced, 69.7 nCPM)
- ANKH: (cell type enhanced, 505.3 nCPM)
- AOAH: (cell type enhanced, 632.4 nCPM)
- AP2S1: (cell type enhanced, 587.3 nCPM)
- APBB1IP: (cell type enhanced, 435.6 nCPM)
- APOL3 (apolipoprotein L3): (cell type enhanced, 42.0 nCPM)
- ARHGAP11B: (cell type enhanced, 1.0 nCPM)
- ARHGAP25: (cell type enhanced, 177.3 nCPM)
- ARHGAP4: (cell type enhanced, 27.7 nCPM)
- ARHGDIB: (cell type enhanced, 775.9 nCPM)
- ARL11: (cell type enhanced, 45.1 nCPM)
- ARL4C (ARF like GTPase 4C): (cell type enhanced, 423.3 nCPM)
- ARPC1B: (cell type enhanced, 894.7 nCPM)
- ARRB1: (cell type enhanced, 177.3 nCPM)
- ARRB2: (cell type enhanced, 251.1 nCPM)
- ARSB: (cell type enhanced, 134.3 nCPM)
- ASAH1: (cell type enhanced, 893.7 nCPM)
- ATP6AP2: (cell type enhanced, 417.1 nCPM)
- ATP6V1B2: (cell type enhanced, 198.8 nCPM)
- AXL: (cell type enhanced, 591.4 nCPM)
- B2M: (cell type enhanced, 5841.0 nCPM)
- BATF3: (cell type enhanced, 15.4 nCPM)
- BLOC1S2 (biogenesis of lysosomal organelles complex 1 subunit 2): (cell type enhanced, 192.7 nCPM)
- BLVRA (biliverdin reductase A): (cell type enhanced, 212.2 nCPM)
- BLVRB: (cell type enhanced, 873.2 nCPM)
- BMF: (cell type enhanced, 46.1 nCPM)
- BTK: (cell type enhanced, 64.6 nCPM)
- BTN3A2: (cell type enhanced, 72.8 nCPM)
- BTN3A3 (butyrophilin subfamily 3 member A3): (cell type enhanced, 40.0 nCPM)
- C1orf162: (cell type enhanced, 867.1 nCPM)
- C1orf54: (cell type enhanced, 324.9 nCPM)
- C1QA: (group enriched, 45.1 nCPM)
- C1QB: (group enriched, 7919.5 nCPM)
- C1QC: (group enriched, 3477.5 nCPM)
- C3AR1: (cell type enhanced, 222.4 nCPM)
- C5AR2: (cell type enhanced, 149.6 nCPM)
- C6orf62: (cell type enhanced, 704.1 nCPM)
- C9orf72: (cell type enhanced, 297.2 nCPM)
- CALHM5: (cell type enhanced, 6.1 nCPM)
- CALHM6: (cell type enriched, 369.0 nCPM)
- CALML4: (cell type enhanced, 11.3 nCPM)
- CAPZA1: (cell type enhanced, 618.0 nCPM)
- CARD14: (cell type enhanced, 31.8 nCPM)
- CARD16: (cell type enhanced, 182.4 nCPM)
- CARD6: (cell type enhanced, 32.8 nCPM)
- CASP1: (cell type enhanced, 117.9 nCPM)
- CCL24: (cell type enhanced, 109.7 nCPM)
- CCL26: (cell type enhanced, 9.2 nCPM)
- CCL3: (cell type enhanced, 45.1 nCPM)
- CCL4: (cell type enhanced, 45.1 nCPM)
- CCL4L2: (cell type enhanced, 8.2 nCPM)
- CCR1: (cell type enhanced, 282.9 nCPM)
- CCRL2: (cell type enhanced, 18.4 nCPM)
- CD101: (cell type enhanced, 12.3 nCPM)
- CD163: (cell type enhanced, 2041.6 nCPM)
- CD163L1: (cell type enhanced, 152.7 nCPM)
- CD180 (CD180 molecule): (cell type enhanced, 34.8 nCPM)
- CD1D: (cell type enhanced, 47.1 nCPM)
- CD200R1: (cell type enhanced, 16.4 nCPM)
- CD209: (cell type enhanced, 1.0 nCPM)
- CD244 (CD244 molecule): (cell type enhanced, 33.8 nCPM)
- CD300A: (cell type enhanced, 113.8 nCPM)
- CD300C: (cell type enhanced, 30.7 nCPM)
- CD300LF: (cell type enhanced, 29.7 nCPM)
- CD302: (cell type enhanced, 431.5 nCPM)
- CD33: (cell type enhanced, 195.8 nCPM)
- CD38: (cell type enhanced, 137.3 nCPM)
- CD4: (cell type enhanced, 558.6 nCPM)
- CD48: (cell type enhanced, 115.8 nCPM)
- CD53: (cell type enhanced, 416.1 nCPM)
- CD5L: (group enriched, 1539.4 nCPM)
- CD68 (CD68 molecule): (cell type enhanced, 280.8 nCPM)
- CD72: (cell type enhanced, 65.6 nCPM)
- CD74: (cell type enhanced, 5170.7 nCPM)
- CD80: (cell type enhanced, 18.4 nCPM)
- CD83: (cell type enhanced, 379.2 nCPM)
- CD84 (CD84 molecule): (cell type enhanced, 361.8 nCPM)
- CD86: (group enriched, 260.3 nCPM)
- CD93: (cell type enhanced, 153.7 nCPM)
- CDH5: (cell type enhanced, 101.5 nCPM)
- CEACAM4 (CEA cell adhesion molecule 4): (cell type enhanced, 5.1 nCPM)
- CELA1: (cell type enhanced, 12.3 nCPM)
- CETP: (cell type enriched, 429.4 nCPM)
- CFP: (cell type enhanced, 1.0 nCPM)
- CHRNA9: (cell type enhanced, 1.0 nCPM)
- CIAO2A: (cell type enhanced, 189.6 nCPM)
- CISD2: (cell type enhanced, 183.5 nCPM)
- CLEC12A: (cell type enhanced, 182.4 nCPM)
- CLEC2B: (cell type enhanced, 228.6 nCPM)
- CLEC4A: (cell type enhanced, 3.1 nCPM)
- CLEC7A: (cell type enhanced, 637.5 nCPM)
- CLIC2: (cell type enhanced, 210.1 nCPM)
- CLN8: (cell type enhanced, 1.0 nCPM)
- CMKLR1: (cell type enhanced, 233.7 nCPM)
- CMPK2: (cell type enhanced, 35.9 nCPM)
- CMTM6: (cell type enhanced, 480.7 nCPM)
- CMTM7: (cell type enhanced, 247.0 nCPM)
- CNPY3: (cell type enhanced, 182.4 nCPM)
- CNRIP1: (cell type enhanced, 77.9 nCPM)
- CNTLN: (cell type enhanced, 234.7 nCPM)
- COLGALT1: (cell type enhanced, 93.3 nCPM)
- COQ2: (cell type enhanced, 148.6 nCPM)
- COTL1 (coactosin like F-actin binding protein 1): (cell type enhanced, 978.8 nCPM)
- CPM: (cell type enhanced, 829.2 nCPM)
- CPVL: (cell type enhanced, 547.3 nCPM)
- CR1: (cell type enhanced, 411.0 nCPM)
- CREBL2: (cell type enhanced, 242.9 nCPM)
- CREG1: (cell type enhanced, 1210.4 nCPM)
- CSF1R: (cell type enhanced, 438.7 nCPM)
- CST3 (cystatin C): (cell type enhanced, 4972.9 nCPM)
- CTSB: (cell type enhanced, 1672.7 nCPM)
- CTSC: (cell type enhanced, 597.5 nCPM)
- CTSS: (cell type enhanced, 2998.9 nCPM)
- CTSZ: (cell type enhanced, 483.8 nCPM)
- CXCL12: (cell type enhanced, 603.7 nCPM)
- CXCL9: (cell type enhanced, 7.2 nCPM)
- CYBA: (cell type enhanced, 1788.5 nCPM)
- CYBB: (cell type enhanced, 612.9 nCPM)
- CYP1B1: (cell type enhanced, 145.5 nCPM)
- CYRIA: (cell type enhanced, 437.6 nCPM)
- CYSLTR1: (cell type enhanced, 61.5 nCPM)
- CYTH4: (cell type enhanced, 85.1 nCPM)
- DAAM2: (cell type enhanced, 198.8 nCPM)
- DAZAP2 (DAZ associated protein 2): (cell type enhanced, 539.1 nCPM)
- DCAF12: (cell type enhanced, 129.1 nCPM)
- DCK: (cell type enhanced, 85.1 nCPM)
- DCSTAMP: (cell type enhanced, 1.0 nCPM)
- DDAH2: (cell type enhanced, 89.2 nCPM)
- DDIAS: (cell type enhanced, 22.5 nCPM)
- DLEU7: (cell type enhanced, 98.4 nCPM)
- DMXL2: (cell type enhanced, 443.8 nCPM)
- DNAJC25-GNG10 (DNAJC25-GNG10 readthrough): (cell type enhanced, 7.2 nCPM)
- DNASE1L3: (cell type enhanced, 60.5 nCPM)
- DNASE2 (deoxyribonuclease 2, lysosomal): (cell type enhanced, 109.7 nCPM)
- DOCK2: (cell type enhanced, 362.8 nCPM)
- DOK2: (cell type enhanced, 186.5 nCPM)
- DPEP2 (dipeptidase 2): (cell type enhanced, 105.6 nCPM)
- DPYD: (cell type enhanced, 1295.5 nCPM)
- DPYSL2: (cell type enhanced, 326.9 nCPM)
- DRAM2: (cell type enhanced, 235.7 nCPM)
- DUSP6: (cell type enhanced, 200.9 nCPM)
- EBI3: (cell type enhanced, 220.4 nCPM)
- EEIG2: (cell type enhanced, 139.4 nCPM)
- EHBP1L1: (cell type enhanced, 127.1 nCPM)
- ENSG00000249240: (cell type enhanced, 65.6 nCPM)
- ENSG00000260272: (cell type enhanced, 5.1 nCPM)
- ENSG00000273154: (cell type enhanced, 1.0 nCPM)
- ENSG00000289692: (group enriched, 15.4 nCPM)
- ENSG00000290318: (cell type enhanced, 6.1 nCPM)
- EPB41L2: (cell type enhanced, 805.6 nCPM)
- EPB41L3: (cell type enhanced, 452.0 nCPM)
- EPN1: (cell type enhanced, 254.2 nCPM)
- ETV3L: (cell type enhanced, 2.0 nCPM)
- ETV5: (cell type enhanced, 219.3 nCPM)
- EVI2A: (cell type enhanced, 18.4 nCPM)
- EVI2B: (cell type enhanced, 470.4 nCPM)
- EXT1: (cell type enhanced, 2691.4 nCPM)
- FAM20A: (cell type enhanced, 184.5 nCPM)
- FCER1G: (cell type enhanced, 2554.1 nCPM)
- FCGR1A: (cell type enhanced, 73.8 nCPM)
- FCGR3A: (cell type enriched, 1731.1 nCPM)
- FCGRT: (cell type enhanced, 1472.8 nCPM)
- FCHO2: (cell type enhanced, 390.5 nCPM)
- FCN2: (group enriched, 53.3 nCPM)
- FES: (cell type enhanced, 102.5 nCPM)
- FFAR3: (cell type enhanced, 3.1 nCPM)
- FGD2: (cell type enhanced, 221.4 nCPM)
- FGL2: (cell type enhanced, 591.4 nCPM)
- FGR: (cell type enhanced, 134.3 nCPM)
- FKBP15 (FKBP prolyl isomerase family member 15): (cell type enhanced, 137.3 nCPM)
- FLI1 (Fli-1 proto-oncogene, ETS transcription factor): (cell type enhanced, 233.7 nCPM)
- FLVCR2 (FLVCR choline and putative heme transporter 2): (cell type enhanced, 191.7 nCPM)
- FMNL2: (cell type enhanced, 1302.7 nCPM)
- FNBP1: (cell type enhanced, 804.6 nCPM)
- FOXRED2 (FAD dependent oxidoreductase domain containing 2): (cell type enhanced, 33.8 nCPM)
- FPR3: (cell type enhanced, 196.8 nCPM)
- FRAT1: (cell type enhanced, 28.7 nCPM)
- FRMD4B: (cell type enhanced, 1370.3 nCPM)
- FTH1: (cell type enhanced, 17676.6 nCPM)
- FTL: (group enriched, 144496.8 nCPM)
- FUCA1: (cell type enhanced, 250.1 nCPM)
- FUOM: (cell type enhanced, 104.5 nCPM)
- FYB1: (cell type enhanced, 865.0 nCPM)
- GAA: (cell type enhanced, 163.0 nCPM)
- GALC (galactosylceramidase): (cell type enhanced, 150.7 nCPM)
- GASK1B: (cell type enhanced, 185.5 nCPM)
- GATD3: (cell type enhanced, 28.7 nCPM)
- GBP4: (cell type enhanced, 37.9 nCPM)
- GBP5: (cell type enhanced, 45.1 nCPM)
- GCSAM: (cell type enhanced, 1.0 nCPM)
- GFRA2: (cell type enhanced, 92.2 nCPM)
- GGTA1: (cell type enhanced, 385.4 nCPM)
- GIMAP2: (cell type enhanced, 202.9 nCPM)
- GIMAP4: (cell type enhanced, 276.7 nCPM)
- GIMAP5: (cell type enhanced, 7.2 nCPM)
- GIMAP6: (cell type enhanced, 120.9 nCPM)
- GIMAP7: (cell type enhanced, 137.3 nCPM)
- GIMAP8 (GTPase, IMAP family member 8): (group enriched, 145.5 nCPM)
- GLIPR1: (cell type enhanced, 265.5 nCPM)
- GLMP: (cell type enhanced, 94.3 nCPM)
- GLRX: (cell type enhanced, 428.4 nCPM)
- GMFG: (cell type enhanced, 381.3 nCPM)
- GMIP: (cell type enhanced, 52.3 nCPM)
- GNB4: (cell type enhanced, 195.8 nCPM)
- GNG2: (cell type enhanced, 359.7 nCPM)
- GNPDA1: (cell type enhanced, 103.5 nCPM)
- GNS: (cell type enhanced, 391.5 nCPM)
- GOLGA8R: (cell type enhanced, 1.0 nCPM)
- GPBAR1: (cell type enhanced, 60.5 nCPM)
- GPER1: (cell type enhanced, 24.6 nCPM)
- GPNMB (glycoprotein nmb): (cell type enhanced, 374.1 nCPM)
- GPR137B: (cell type enhanced, 265.5 nCPM)
- GPR34: (group enriched, 270.6 nCPM)
- GPR65: (cell type enhanced, 168.1 nCPM)
- GPR82: (cell type enhanced, 63.5 nCPM)
- GPR85: (cell type enhanced, 55.3 nCPM)
- GPX1 (glutathione peroxidase 1): (cell type enhanced, 59.4 nCPM)
- GRINA: (cell type enhanced, 285.9 nCPM)
- GRK2: (cell type enhanced, 122.0 nCPM)
- GRN: (cell type enhanced, 1058.7 nCPM)
- GSAP: (cell type enhanced, 202.9 nCPM)
- GSDMA: (cell type enhanced, 17.4 nCPM)
- GSTM1: (cell type enhanced, 7.2 nCPM)
- GUSB: (cell type enhanced, 152.7 nCPM)
- HAVCR2: (group enriched, 191.7 nCPM)
- HCK: (cell type enhanced, 311.6 nCPM)
- HCLS1: (cell type enhanced, 1301.6 nCPM)
- HCST: (cell type enhanced, 165.0 nCPM)
- HECA: (cell type enhanced, 266.5 nCPM)
- HFE: (cell type enhanced, 74.8 nCPM)
- HHEX (hematopoietically expressed homeobox): (cell type enhanced, 63.5 nCPM)
- HK3: (cell type enhanced, 82.0 nCPM)
- HLA-DMA: (cell type enhanced, 262.4 nCPM)
- HLA-DMB: (cell type enhanced, 47.1 nCPM)
- HLA-DPB1: (cell type enhanced, 1637.8 nCPM)
- HLA-DQA1: (group enriched, 593.4 nCPM)
- HLA-DQB1: (cell type enhanced, 298.2 nCPM)
- HLA-DRB1: (cell type enhanced, 757.4 nCPM)
- HLA-E: (cell type enhanced, 90.2 nCPM)
- HLX: (cell type enhanced, 16.4 nCPM)
- HMOX1: (cell type enhanced, 2741.6 nCPM)
- HNMT: (cell type enhanced, 482.7 nCPM)
- HOXB5: (cell type enhanced, 1.0 nCPM)
- HPSE: (cell type enhanced, 63.5 nCPM)
- HRH1: (cell type enhanced, 163.0 nCPM)
- ICAM1: (cell type enhanced, 314.6 nCPM)
- IER5: (cell type enhanced, 264.4 nCPM)
- IFI44: (cell type enhanced, 63.5 nCPM)
- IFIT2: (cell type enhanced, 76.9 nCPM)
- IFNAR2-IL10RB: (cell type enhanced, 2.0 nCPM)
- IFNGR1: (cell type enhanced, 520.7 nCPM)
- IGFL3: (cell type enhanced, 2.0 nCPM)
- IGSF21: (cell type enhanced, 60.5 nCPM)
- IGSF6: (cell type enhanced, 230.6 nCPM)
- IL10: (cell type enhanced, 57.4 nCPM)
- IL10RA: (cell type enhanced, 342.3 nCPM)
- IL10RB: (cell type enhanced, 43.0 nCPM)
- IL12RB1: (cell type enhanced, 19.5 nCPM)
- IL18: (cell type enhanced, 460.2 nCPM)
- IL18BP (interleukin 18 binding protein): (cell type enhanced, 17.4 nCPM)
- IL21R: (cell type enhanced, 22.5 nCPM)
- IL2RA: (cell type enhanced, 36.9 nCPM)
- IL4 (interleukin 4): (cell type enhanced, 1.0 nCPM)
- IRF5: (cell type enhanced, 30.7 nCPM)
- IRF8: (cell type enhanced, 197.8 nCPM)
- ITGA9: (cell type enhanced, 369.0 nCPM)
- ITGAD: (cell type enhanced, 54.3 nCPM)
- ITGAM (integrin subunit alpha M): (cell type enhanced, 97.4 nCPM)
- ITGB2: (cell type enhanced, 222.4 nCPM)
- JDP2: (cell type enhanced, 282.9 nCPM)
- KCNAB2: (cell type enhanced, 181.4 nCPM)
- KCNE3: (cell type enhanced, 133.2 nCPM)
- KCNJ10: (cell type enhanced, 40.0 nCPM)
- KCNJ2: (cell type enhanced, 92.2 nCPM)
- KCNK13: (cell type enhanced, 53.3 nCPM)
- KCNMA1: (cell type enhanced, 870.1 nCPM)
- KCTD12 (potassium channel tetramerization domain containing 12): (cell type enhanced, 523.7 nCPM)
- KLHDC7B (kelch domain containing 7B): (cell type enhanced, 5.1 nCPM)
- KLHL6 (kelch like family member 6): (cell type enhanced, 59.4 nCPM)
- KMO: (cell type enhanced, 191.7 nCPM)
- KRTAP5-7: (cell type enhanced, 1.0 nCPM)
- KYNU: (cell type enhanced, 259.3 nCPM)
- LAPTM5 (lysosomal protein transmembrane 5): (cell type enhanced, 964.4 nCPM)
- LCP1: (cell type enhanced, 562.7 nCPM)
- LGALS8: (cell type enhanced, 186.5 nCPM)
- LGALS9: (cell type enhanced, 313.6 nCPM)
- LGMN (legumain): (cell type enhanced, 1060.8 nCPM)
- LILRA1: (cell type enhanced, 5.1 nCPM)
- LILRA2: (cell type enhanced, 9.2 nCPM)
- LILRB2: (cell type enhanced, 10.2 nCPM)
- LILRB5: (group enriched, 4.1 nCPM)
- LIMD2: (cell type enhanced, 5.1 nCPM)
- LIPA: (cell type enhanced, 1525.1 nCPM)
- LOXL3: (cell type enhanced, 27.7 nCPM)
- LPAR5: (cell type enhanced, 46.1 nCPM)
- LPCAT2: (cell type enhanced, 180.4 nCPM)
- LRP1: (cell type enhanced, 253.2 nCPM)
- LRRC25: (cell type enhanced, 131.2 nCPM)
- LRRC4: (cell type enhanced, 31.8 nCPM)
- LRRC74BNL: (cell type enriched, 1.0 nCPM)
- LST1: (cell type enhanced, 966.5 nCPM)
- LY86 (lymphocyte antigen 86): (cell type enhanced, 223.4 nCPM)
- LY96: (group enriched, 1097.7 nCPM)
- LYVE1: (cell type enhanced, 993.1 nCPM)
- MAF (MAF bZIP transcription factor): (cell type enhanced, 904.0 nCPM)
- MAFB (MAF bZIP transcription factor B): (cell type enhanced, 1002.4 nCPM)
- MAP1LC3C: (cell type enhanced, 3.1 nCPM)
- MAP3K8: (cell type enhanced, 463.3 nCPM)
- MARCHF1 (membrane associated ring-CH-type finger 1): (cell type enhanced, 563.7 nCPM)
- MARCO: (cell type enriched, 4067.9 nCPM)
- MCOLN1: (cell type enhanced, 136.3 nCPM)
- ME1: (cell type enhanced, 530.9 nCPM)
- ME2: (cell type enhanced, 289.0 nCPM)
- MERTK: (cell type enhanced, 732.8 nCPM)
- MFNG: (cell type enhanced, 32.8 nCPM)
- MFSD1: (cell type enhanced, 578.0 nCPM)
- MGAT1 (alpha-1,3-mannosyl-glycoprotein 2-beta-N-acetylglucosaminyltransferase): (cell type enhanced, 243.9 nCPM)
- MICB: (cell type enhanced, 1.0 nCPM)
- MILR1: (cell type enhanced, 42.0 nCPM)
- MKNK1: (cell type enhanced, 192.7 nCPM)
- MMP19: (cell type enhanced, 132.2 nCPM)
- MPEG1: (cell type enhanced, 582.1 nCPM)
- MPPED2: (cell type enhanced, 401.8 nCPM)
- MRC1: (cell type enhanced, 996.2 nCPM)
- MRO: (cell type enhanced, 34.8 nCPM)
- MS4A4A: (cell type enhanced, 866.0 nCPM)
- MS4A4E: (group enriched, 248.0 nCPM)
- MS4A6A: (cell type enhanced, 3074.7 nCPM)
- MS4A7: (cell type enriched, 869.1 nCPM)
- MSR1: (cell type enhanced, 1199.1 nCPM)
- MTSS1: (cell type enhanced, 1042.3 nCPM)
- MTX1: (cell type enhanced, 8.2 nCPM)
- MYD88: (cell type enhanced, 95.3 nCPM)
- MYMX: (cell type enhanced, 4.1 nCPM)
- MYO1F: (cell type enhanced, 546.3 nCPM)
- MYZAP: (cell type enhanced, 1.0 nCPM)
- NAAA (N-acylethanolamine acid amidase): (cell type enhanced, 170.1 nCPM)
- NAGA: (cell type enhanced, 60.5 nCPM)
- NCKAP1L: (cell type enhanced, 260.3 nCPM)
- NCOA4: (cell type enhanced, 463.3 nCPM)
- NDST3: (cell type enhanced, 518.6 nCPM)
- NECAP2: (cell type enhanced, 167.1 nCPM)
- NEURL2: (cell type enhanced, 33.8 nCPM)
- NHLH1: (cell type enhanced, 3.1 nCPM)
- NINJ1: (cell type enhanced, 273.7 nCPM)
- NINJ2: (cell type enhanced, 63.5 nCPM)
- NOP10: (cell type enhanced, 548.3 nCPM)
- NPL: (cell type enhanced, 465.3 nCPM)
- NR1H3: (cell type enhanced, 226.5 nCPM)
- NRM: (cell type enhanced, 1.0 nCPM)
- NRP1: (cell type enhanced, 469.4 nCPM)
- NTAN1: (cell type enhanced, 42.0 nCPM)
- NTSR1: (cell type enhanced, 5.1 nCPM)
- NUDT16: (cell type enhanced, 224.5 nCPM)
- NUTM2F (NUT family member 2F): (cell type enhanced, 1.0 nCPM)
- OAS2: (cell type enhanced, 33.8 nCPM)
- OAZ1: (cell type enhanced, 1125.3 nCPM)
- OCM (oncomodulin): (cell type enhanced, 3.1 nCPM)
- ODAD3: (cell type enhanced, 109.7 nCPM)
- OIT3: (cell type enhanced, 14.3 nCPM)
- OLFML2B: (cell type enhanced, 49.2 nCPM)
- OR10K1 (olfactory receptor family 10 subfamily K member 1): (cell type enhanced, 1.0 nCPM)
- OR1A1: (cell type enhanced, 1.0 nCPM)
- OR2C3: (cell type enhanced, 2.0 nCPM)
- OR9H1: (cell type enhanced, 1.0 nCPM)
- OSBPL11: (cell type enhanced, 198.8 nCPM)
- OTOA: (cell type enhanced, 38.9 nCPM)
- OTULINL (OTU deubiquitinase with linear linkage specificity like): (cell type enhanced, 113.8 nCPM)
- P2RY1: (cell type enhanced, 41.0 nCPM)
- P2RY13: (cell type enhanced, 261.4 nCPM)
- P2RY6: (cell type enhanced, 49.2 nCPM)
- PABPC4: (cell type enhanced, 565.7 nCPM)
- PAPSS2: (cell type enhanced, 260.3 nCPM)
- PARVG: (cell type enhanced, 91.2 nCPM)
- PCDH12: (cell type enhanced, 27.7 nCPM)
- PDE1B: (cell type enhanced, 33.8 nCPM)
- PDK4: (cell type enhanced, 1538.4 nCPM)
- PECAM1: (cell type enhanced, 171.2 nCPM)
- PIK3AP1: (cell type enhanced, 353.6 nCPM)
- PIK3CD (phosphatidylinositol-4,5-bisphosphate 3-kinase catalytic subunit delta): (cell type enhanced, 163.0 nCPM)
- PIK3R3: (cell type enhanced, 28.7 nCPM)
- PIK3R5: (cell type enhanced, 320.8 nCPM)
- PKD2L1: (cell type enhanced, 30.7 nCPM)
- PLA2G15: (cell type enhanced, 85.1 nCPM)
- PLA2G2D (phospholipase A2 group IID): (cell type enhanced, 6.1 nCPM)
- PLAC8 (placenta associated 8): (cell type enhanced, 694.9 nCPM)
- PLCB2: (cell type enhanced, 56.4 nCPM)
- PLD3: (cell type enhanced, 416.1 nCPM)
- PLXND1: (cell type enhanced, 78.9 nCPM)
- PNPLA6: (cell type enhanced, 123.0 nCPM)
- POU2F2: (cell type enhanced, 108.6 nCPM)
- PPM1M: (cell type enhanced, 34.8 nCPM)
- PPP1R9B: (cell type enhanced, 60.5 nCPM)
- PPT1 (palmitoyl-protein thioesterase 1): (cell type enhanced, 549.4 nCPM)
- PRAM1: (cell type enhanced, 55.3 nCPM)
- PRCP: (cell type enhanced, 375.1 nCPM)
- PRDM12: (cell type enhanced, 1.0 nCPM)
- PRKCB: (cell type enhanced, 1054.6 nCPM)
- PRNP: (cell type enhanced, 447.9 nCPM)
- PSAP: (cell type enhanced, 3369.9 nCPM)
- PTAFR: (cell type enhanced, 146.6 nCPM)
- PTGER2: (cell type enhanced, 49.2 nCPM)
- PTGER4: (cell type enhanced, 84.0 nCPM)
- PWP2: (cell type enhanced, 9.2 nCPM)
- PYCARD (PYD and CARD domain containing): (cell type enhanced, 448.9 nCPM)
- RAB20: (cell type enhanced, 411.0 nCPM)
- RAB31: (cell type enhanced, 772.8 nCPM)
- RAB32: (cell type enhanced, 558.6 nCPM)
- RAB39A: (cell type enhanced, 40.0 nCPM)
- RAB3IL1: (cell type enhanced, 51.2 nCPM)
- RASGEF1B: (cell type enhanced, 1407.2 nCPM)
- RBP7: (group enriched, 987.0 nCPM)
- RCSD1: (cell type enhanced, 346.4 nCPM)
- RENBP: (cell type enhanced, 87.1 nCPM)
- RGL1: (cell type enhanced, 522.7 nCPM)
- RGS1: (cell type enhanced, 250.1 nCPM)
- RGS19: (cell type enhanced, 123.0 nCPM)
- RHOG: (cell type enhanced, 415.1 nCPM)
- RILP: (cell type enhanced, 5.1 nCPM)
- RIN3: (cell type enhanced, 347.4 nCPM)
- RIPK3: (cell type enhanced, 3.1 nCPM)
- RNASE6: (cell type enhanced, 594.4 nCPM)
- RNASET2: (cell type enhanced, 330.0 nCPM)
- RNF135: (cell type enhanced, 150.7 nCPM)
- RNF144B (ring finger protein 144B): (cell type enhanced, 442.8 nCPM)
- RP2: (cell type enhanced, 109.7 nCPM)
- RRP12: (cell type enhanced, 222.4 nCPM)
- RUFY4: (cell type enhanced, 32.8 nCPM)
- RUMY1: (cell type enhanced, 12.3 nCPM)
- RUMY2: (cell type enhanced, 13.3 nCPM)
- RUMY3: (cell type enhanced, 3.1 nCPM)
- RXRA: (cell type enhanced, 188.6 nCPM)
- SAMHD1: (cell type enhanced, 447.9 nCPM)
- SARM1: (cell type enhanced, 55.3 nCPM)
- SASH3: (cell type enhanced, 32.8 nCPM)
- SAT1: (cell type enhanced, 6462.1 nCPM)
- SCARB2: (cell type enhanced, 426.4 nCPM)
- SCD: (cell type enhanced, 211.1 nCPM)
- SCIMP (SLP adaptor and CSK interacting membrane protein): (cell type enhanced, 223.4 nCPM)
- SCN1B: (cell type enhanced, 90.2 nCPM)
- SDC3: (cell type enhanced, 597.5 nCPM)
- SECTM1: (cell type enhanced, 37.9 nCPM)
- SELENOP: (cell type enhanced, 3992.0 nCPM)
- SELPLG: (cell type enhanced, 72.8 nCPM)
- SFT2D2: (cell type enhanced, 192.7 nCPM)
- SH2B3: (cell type enhanced, 256.2 nCPM)
- SH3BP2: (cell type enhanced, 86.1 nCPM)
- SH3TC1: (cell type enhanced, 115.8 nCPM)
- SHE: (cell type enhanced, 74.8 nCPM)
- SIAH2: (cell type enhanced, 335.1 nCPM)
- SIDT2 (SID1 transmembrane family member 2): (cell type enhanced, 94.3 nCPM)
- SIGLEC1: (group enriched, 296.2 nCPM)
- SIGLEC10 (sialic acid binding Ig like lectin 10): (cell type enhanced, 139.4 nCPM)
- SIGLEC12: (cell type enhanced, 6.1 nCPM)
- SIGLEC14: (cell type enhanced, 4.1 nCPM)
- SIGLEC16: (cell type enhanced, 24.6 nCPM)
- SIGLEC7: (cell type enhanced, 91.2 nCPM)
- SIGLEC8 (sialic acid binding Ig like lectin 8): (cell type enhanced, 38.9 nCPM)
- SIGLEC9: (cell type enhanced, 86.1 nCPM)
- SIRPB1: (cell type enhanced, 1.0 nCPM)
- SIRPB2: (cell type enhanced, 94.3 nCPM)
- SLAMF8: (cell type enhanced, 13.3 nCPM)
- SLC15A3 (solute carrier family 15 member 3): (cell type enhanced, 88.1 nCPM)
- SLC17A8: (cell type enhanced, 7.2 nCPM)
- SLC29A3: (cell type enhanced, 36.9 nCPM)
- SLC31A2: (cell type enhanced, 204.0 nCPM)
- SLC37A2: (cell type enhanced, 70.7 nCPM)
- SLC40A1: (group enriched, 3944.9 nCPM)
- SLC46A1: (cell type enhanced, 60.5 nCPM)
- SLC46A3: (cell type enhanced, 81.0 nCPM)
- SLC49A3: (cell type enhanced, 24.6 nCPM)
- SLC66A3: (cell type enhanced, 129.1 nCPM)
- SLC7A7: (cell type enhanced, 637.5 nCPM)
- SLC7A8: (cell type enhanced, 187.6 nCPM)
- SLC9A9: (cell type enhanced, 703.1 nCPM)
- SLCO2B1: (group enriched, 467.4 nCPM)
- SLFN11: (cell type enhanced, 58.4 nCPM)
- SMIM35: (cell type enhanced, 38.9 nCPM)
- SMPDL3A: (cell type enhanced, 293.1 nCPM)
- SNX10: (cell type enhanced, 413.0 nCPM)
- SNX11: (cell type enhanced, 42.0 nCPM)
- SNX18: (cell type enhanced, 155.8 nCPM)
- SNX20: (cell type enhanced, 13.3 nCPM)
- SNX24: (cell type enhanced, 268.5 nCPM)
- SNX5: (cell type enhanced, 301.3 nCPM)
- SOWAHD: (cell type enhanced, 6.1 nCPM)
- SP7: (cell type enhanced, 1.0 nCPM)
- SPI1: (cell type enhanced, 449.9 nCPM)
- SPIC: (cell type enriched, 61.5 nCPM)
- SPSB4 (splA/ryanodine receptor domain and SOCS box containing 4): (cell type enhanced, 59.4 nCPM)
- SRGN: (cell type enhanced, 2514.1 nCPM)
- ST8SIA4: (cell type enhanced, 239.8 nCPM)
- STAB1: (cell type enhanced, 59.4 nCPM)
- STARD8: (cell type enhanced, 45.1 nCPM)
- STK10: (cell type enhanced, 494.0 nCPM)
- STOM: (cell type enhanced, 540.1 nCPM)
- STX11 (syntaxin 11): (cell type enhanced, 222.4 nCPM)
- SUCNR1: (cell type enhanced, 120.9 nCPM)
- SYT15: (cell type enhanced, 2.0 nCPM)
- TAS2R5: (cell type enhanced, 1.0 nCPM)
- TASL: (cell type enhanced, 29.7 nCPM)
- TBC1D16: (cell type enhanced, 263.4 nCPM)
- TBXAS1: (cell type enhanced, 675.4 nCPM)
- TCF7L2: (cell type enhanced, 1068.0 nCPM)
- TCHH: (cell type enhanced, 72.8 nCPM)
- TCIRG1: (cell type enhanced, 113.8 nCPM)
- TCN2: (group enriched, 221.4 nCPM)
- TDRD10: (cell type enhanced, 41.0 nCPM)
- TEX14: (cell type enhanced, 423.3 nCPM)
- TFEC: (cell type enhanced, 152.7 nCPM)
- TGFBI: (cell type enhanced, 387.4 nCPM)
- THEMIS2 (thymocyte selection associated family member 2): (cell type enhanced, 159.9 nCPM)
- THPO (thrombopoietin): (cell type enhanced, 3.1 nCPM)
- TIMD4: (cell type enhanced, 349.5 nCPM)
- TKT: (cell type enhanced, 614.9 nCPM)
- TLR1: (cell type enhanced, 159.9 nCPM)
- TLR6: (cell type enhanced, 1.0 nCPM)
- TLX1: (cell type enhanced, 2.0 nCPM)
- TM6SF1: (cell type enhanced, 62.5 nCPM)
- TMC6: (cell type enhanced, 156.8 nCPM)
- TMC8: (cell type enhanced, 67.6 nCPM)
- TMEM106A: (cell type enhanced, 61.5 nCPM)
- TMEM114: (cell type enhanced, 2.0 nCPM)
- TMEM132E: (cell type enhanced, 11.3 nCPM)
- TMEM150B: (cell type enhanced, 19.5 nCPM)
- TMEM156 (transmembrane protein 156): (cell type enhanced, 93.3 nCPM)
- TMEM255B: (cell type enhanced, 19.5 nCPM)
- TMEM26 (transmembrane protein 26): (cell type enhanced, 166.0 nCPM)
- TMEM273: (cell type enhanced, 32.8 nCPM)
- TMEM37: (cell type enhanced, 164.0 nCPM)
- TMEM86A: (cell type enhanced, 27.7 nCPM)
- TMIGD3: (group enriched, 364.9 nCPM)
- TMSB10: (cell type enhanced, 11215.6 nCPM)
- TMSB4X: (cell type enhanced, 30346.5 nCPM)
- TMT1B: (cell type enhanced, 34.8 nCPM)
- TNFAIP2: (cell type enhanced, 186.5 nCPM)
- TNFRSF11A: (cell type enhanced, 43.0 nCPM)
- TNFRSF1B (TNF receptor superfamily member 1B): (cell type enhanced, 224.5 nCPM)
- TNFRSF21: (cell type enhanced, 236.8 nCPM)
- TNFSF13B: (cell type enhanced, 188.6 nCPM)
- TNFSF8: (cell type enhanced, 22.5 nCPM)
- TRIM14: (cell type enhanced, 294.1 nCPM)
- TRIM22: (cell type enhanced, 157.8 nCPM)
- TRPV4: (cell type enhanced, 111.7 nCPM)
- TSPAN14: (cell type enhanced, 299.3 nCPM)
- TSPAN4: (cell type enhanced, 173.2 nCPM)
- TTYH3: (cell type enhanced, 172.2 nCPM)
- TYROBP: (cell type enhanced, 3579.0 nCPM)
- UCP2: (cell type enhanced, 370.0 nCPM)
- UQCRB: (cell type enhanced, 2063.1 nCPM)
- USP39: (cell type enhanced, 377.2 nCPM)
- VAMP5: (cell type enhanced, 465.3 nCPM)
- VAMP8: (cell type enhanced, 1309.8 nCPM)
- VAV1: (cell type enhanced, 101.5 nCPM)
- VCAM1: (group enriched, 1797.7 nCPM)
- VIM: (cell type enhanced, 3366.8 nCPM)
- VMA21: (cell type enhanced, 169.1 nCPM)
- VOPP1: (cell type enhanced, 371.0 nCPM)
- VSIG4 (V-set and immunoglobulin domain containing 4): (cell type enhanced, 708.2 nCPM)
- VSIR: (cell type enhanced, 240.9 nCPM)
- WAS: (cell type enhanced, 96.3 nCPM)
- WASH6P: (cell type enhanced, 40.0 nCPM)
- WDR75: (cell type enhanced, 130.2 nCPM)
- WDR81 (WD repeat domain 81): (cell type enhanced, 20.5 nCPM)
- WWP1: (cell type enhanced, 477.6 nCPM)
- YBX1: (cell type enhanced, 2418.8 nCPM)
- ZC3H12D: (cell type enhanced, 28.7 nCPM)
- ZEB2: (cell type enhanced, 1466.6 nCPM)
- ZGLP1 (zinc finger GATA like protein 1): (cell type enhanced, 18.4 nCPM)
- ZKSCAN4: (cell type enhanced, 33.8 nCPM)
- ZNF319: (cell type enhanced, 11.3 nCPM)
- ZNF467: (cell type enhanced, 55.3 nCPM)
- ZNF576: (cell type enhanced, 1.0 nCPM)
- ZNF648: (cell type enhanced, 1.0 nCPM)
- ZNF695: (cell type enhanced, 1.0 nCPM)
- ZNF780A: (cell type enhanced, 18.4 nCPM)
- ZNF792: (cell type enhanced, 6.1 nCPM)
